GO term: dIDP phosphatase activity
Species: Homo sapiens
Database: Gene Ontology annotations
Description: Catalysis of the reaction: dIDP + H2O = dIMP + H+ + phosphate.
Identifier: GO:0097383
Parent terms: is a nucleoside diphosphate phosphatase activity
Aspect: molecular function
Evidence codes: EXP inferred from experiment; IEA electronic annotation

Genes annotated directly (1):
- NUDT16 (nudix hydrolase 16): enables, EXP PMID:20385596; EXP PMID:26121039; IEA
